Organism: Homo sapiens
Source: Enrichr library DepMap WG CRISPR Screens Broad CellLines 2019
Set type: genes whose CRISPR knockout reduces the fitness of a cancer cell line
Resource: https://depmap.org/

Genes (380):
AAAS, ABCG1, ABT1, ACAD9, ACD, ACOX1, ACTG1, ADAT3, ADGRG3, ADNP, AHCYL1, ALDH18A1, AMD1, ANKRD52, AP1G1, AP1M1, AP3S1, ARHGAP11B, ARSB, ARSI, ATF1, ATIC, ATMIN, ATP1B3, ATP5F1A,
ATP5MG, ATP5PB, ATP5PF, ATP6V0D1, ATPAF2, BCDIN3D, BCL9L, BCO1, BET1, BTF3, C16orf46, C16orf86, CA7, CAD, CALCOCO1, CARS2, CBFB, CBLN1, CCDC25, CCDC51, CDC42SE1, CDCA3, CDH5, CEP152, CEP68,
CES4A, CHLSN, CHRNG, CHST4, CHST5, CHST6, CKLF, CLEC18B, CLUH, CMIP, COA3, COA5, COA6, COP1, COQ3, COQ5, COQ7, COX10, COX11, COX14, COX16, COX18, COX19, COX20, COX4I1,
COX6A1, COX6B1, COXFA4, CPAP, CS, CTNNB1, CTRB2, CTU1, CWC25, CYB5B, CYFIP1, CYLD, DARS2, DAZAP2, DCPS, DDRGK1, DDX19B, DDX28, DDX39B, DET1, DHX35, DLD, DMAC1, DNMT1, DPH1,
DPH5, DPPA2, DPPA5, DROSHA, ECSIT, ECT2L, EGLN2, ELMO2, ENKD1, ENSA, FAM120A2P, FASTKD4, FDX1, FECH, FH, FIGNL1, FIS1, FLII, FOXL2, FOXRED1, FSAF1, GADD45GIP1, GATB, GATC, GCSH,
GFM2, GOLGA8N, GOT1, GPATCH1, GTF2F1, GTF2H2, GTF3C3, GTPBP10, GTPBP8, HCRTR1, HDAC7, HS6ST1, HSD11B2, HSF4, HYDIN, IBA57, IDH3A, IGFBP3, INTS12, IRS2, IRX3, ITGAV, ITGB5, KCNA10, KCNJ4,
KLF5, KLF7, KLHL40, KMT5A, KRAS, KRT17, KRT18, KRT6A, KRT7, KRT79, KRTAP10-9, KRTAP21-1, KXD1, LCE1E, LIAS, LIG3, LIMD1, LIPT1, LRRC15, LSM10, LYRM2, LYRM7, LYZL4, MALSU1, MAP1LC3B,
MCAT, MED27, MED31, METTL23, MEX3A, MIMS1, MINDY2, MRM2, MRM3, MRPL1, MRPL22, MRPL23, MRPL24, MRPL30, MRPL37, MRPL44, MRPL46, MRPL47, MRPL48, MRPL51, MRPL58, MRPS15, MRPS18C, MRPS2, MRPS28,
MT2A, MTERF3, MTERF4, MTFMT, MTG1, MTIF2, MTIF3, MTO1, MTRF1L, MTRFR, MYB, MYCBP, MYG1, MYO10, NAGLU, NARS2, NDUFA10, NDUFA3, NDUFA5, NDUFA9, NDUFAF1, NDUFAF4, NDUFAF5, NDUFAF6, NDUFAF7,
NDUFB2, NDUFB3, NDUFB5, NDUFB7, NDUFB9, NDUFC1, NDUFC2, NDUFS1, NDUFS3, NDUFS7, NDUFS8, NDUFV1, NDUFV2, NF2, NFE2, NFU1, NGRN, NME6, NPIPB6, NPM3, NR4A1, NRDC, NSUN4, NTF3, NUBPL,
NUFIP1, NXT1, OGDH, OGFR, OPA1, OPN4, OR4C16, OTX1, OXSM, PAICS, PALB2, PARN, PCDHA13, PCDHA4, PCED1B, PDSS1, PDSS2, PEX1, PEX14, PEX6, PITRM1, PNISR, POLG, POLR1G, POU6F1,
PRAMEF17, PRAMEF5, PRSS50, PSMB10, PSME2, PSMF1, PTCD1, PTDSS1, PYURF, RAB10, RAB4A, RAC3, RAF1, RANBP10, RBFA, RBM34, RBX1, RHOA, RND1, RNF103, RPIA, RPUSD3, RPUSD4, RRAD, RTN4IP1,
SAP130, SCO1, SCO2, SDHAF1, SERF2, SERINC4, SET, SGPP1, SLBP, SLC12A4, SLC16A5, SLC1A5, SLC20A1, SLC25A51, SLC35A1, SLC35G6, SLC39A10, SLC4A5, SLC4A7, SMAGP, SMARCA4, SMPD3, SMUG1, SOX10, SOX9,
SP2, SP7, SSB, STAMBP, STK40, STN1, STRA13, SURF1, SYT15, TAF1A, TAF4, TAMALIN, TBL1XR1, TBP, TCF7L2, TEFM, TFB1M, TIMMDC1, TLE3, TMEM208, TMT1A, TNS2, TNS3, TP53BP1, TREML2,
TRIR, TRIT1, TRMT10A, TRMT10C, TRMT61A, TRUB2, TSC22D2, TSNAXIP1, TUFM, TXN2, UBE2C, UBE2S, UBIAD1, UMPS, UPF3A, UQCC1, UQCC2, UQCR10, UXS1, VPS4A, VPS72, WARS2, WBP1L, YBEY, YPEL1,
ZBTB39, ZMIZ1, ZNF24, ZNF335, ZNF622

Set: SW620
